Disease: Bloch-Sulzberger syndrome
Species: Xenopus laevis
Database: Alliance of Genome Resources disease annotations
Description: A genodermatosis occurring mostly in females and characterized by skin changes in three phases - vesiculobullous, verrucous papillomatous, and macular melanodermic. Hyperpigmentation is bizarre and irregular. Sixty percent of patients have abnormalities of eyes, teeth, central nervous system, and skin appendages.
Identifier: DOID:12305
Synonyms: Bloch-Siemens-Sulzberger syndrome; Bloch-Siemens syndrome; incontinentia pigmenti; incontinentia pigmenti, familial male-lethal type; Incontinentia pigmenti syndrome; incontinentia pigmenti, type II
Parent terms: is a pigmentation disease; is a Skin Abnormalities; is a Genetic Skin Diseases; is a Multiple Abnormalities
Evidence codes: IEA electronic annotation

Associated genes (1):
- ikbkg.L (inhibitor of nuclear factor kappa B kinase subunit gamma L homeolog): implicated via orthology, IEA based on IKBKG (Hsa)
